Gene list: abnormality of the cardiac septa
Species: Homo sapiens
Database: Harmonizome dataset HPO Gene-Disease Associations
Link: http://compbio.charite.de/hpoweb/showterm?id=HP:0001671
Set type: phenotype
Association: gene-phenotype associations by mapping disease genes to disease phenotypes
Measurement: association by data aggregation

Genes (285):
FANCE, IGBP1, MYH6, PAX3, MMP2, RIT1, PORCN, SYNE1, HOXA13, COMT, HRAS, CCNQ, G6PC3, ASXL1, BRCA2, RAD21, PEX11B, SMAD4, ZMPSTE24, TBX4, KMT2D, ATRX, EOGT, ANKRD11, NFIX,
VPS33B, MKKS, FANCI, ZIC3, NKX2-5, DHCR7, JAG1, PEX14, HCCS, DNMT3A, TBL2, PIGN, GDF6, SKI, FIG4, CNTN4, PALB2, PIK3CA, TBX2, SH2B1, DDX11, CCDC22, FGFR3, NKX2-1, ANK1,
MAPK1, UMPS, XYLT1, RBM8A, CCND2, CREBBP, NODAL, RMRP, HDAC8, MAP2K1, FBN1, KRAS, B3GALT6, PEX10, LETM1, GLA, ECE1, MPLKIP, ATIC, GPC4, BCR, DSG1, VIPAS39, SOS1, VPS13B,
GDF1, TMCO1, DSE, UBR1, ACTC1, FANCC, NSDHL, GPC3, GPC6, LTBP2, AKT3, BCOR, FANCM, CHL1, NIPBL, RARB, FLNA, MGP, TFAP2B, CFC1, DYNC2I1, TBX20, ERCC4, RPS19, UBE3B,
TCTN3, SLC29A3, SHANK3, EVC2, ARHGAP31, NAA10, FBN2, LIMK1, ACVR2B, NOTCH2, KDM6A, STK4, BUB3, GABRD, SMN1, CHD7, ZDHHC9, PIGA, SLC19A2, SRCAP, CITED2, PTF1A, PIK3R2, TBX5, ARVCF,
LTBP4, COL11A2, WT1, CD96, ADAMTS10, IRX5, FTO, GDF3, FGFR2, MED12, SEMA3E, FLNB, EVC, FANCB, MKS1, CANT1, STRA6, CTCF, STAMBP, GJA1, FKTN, PEX5, NF1, PEX3, DTNA,
EHMT1, ADK, SKIC3, RAB23, PTPN11, KIF11, KANSL1, COL2A1, GATA4, PEX16, B3GLCT, FADD, SALL4, EFTUD2, TLL1, FANCD2, ZEB2, RAD51C, TP63, CRBN, SALL1, ERBB3, HOXD13, GATA6, HIRA,
FANCL, TBX1, PHGDH, MAP2K2, RPL35A, TSFM, WASHC5, NSD2, RAF1, FANCF, IFT172, COX7B, NELFA, AMER1, SLX4, PEX26, RFC2, BRAF, SOX2, MYH7, CEP57, B3GAT3, CHST14, MPST, PRDM16,
TGFBR1, RECQL4, LRP5, FOXC2, COL11A1, KCNAB2, ATP6V0A2, ROR2, TBX22, ARX, PEX1, BMP2, RBM10, PEX2, LBR, BAZ1B, SETBP1, BUB1, GATA1, SNX3, PEX6, STRADA, NEK1, CEP290, PEX12,
PCNT, RPL15, PUF60, CRKL, MEIS2, AGGF1, PQBP1, PEX19, GTF2IRD1, FANCA, BPNT2, GTF2I, SHOC2, MPL, MMP14, MEOX1, MTFMT, BUB1B, SMC1A, ABCD4, KAT6B, ELN, SMC3, TGFBR2, PEX13,
GATA3, CACNA1D, FOXF1, PIGL, MGAT2, MYL2, TBX3, HSPG2, CLIP2, KIF7, NSD1, ADAMTSL2, FOXC1, ESCO2, RNU4ATAC, GLI3, MEGF8, HYLS1, PIEZO2, LMNA, PIGO, UPF3B, RPL5, GP1BB, NPHP3,
UFD1, CHRM3, FANCG, CCBE1, CRELD1, LRP2, TTC7A, CHST3, NR2F2, BRIP1
